Organism: Homo sapiens
Source: Enrichr library Elsevier Pathway Collection
Set type: genes taking part in a curated pathway
Resource: http://www.transgene.ru/disease-pathways/

Genes (39):
FOS MAPK3 MAPKAPK2 JUN MAP3K1 VAV2 RASGRP1 ITPR1 CREB1 MAP2K2 MAPK14 MAPK8 PDPK1 PLCG1 EGFR MAP2K1 MAP2K4 DRD2 MAPK10 RAF1 MAP2K6 MAP2K7 SRC RASGRF1 GNAI1
MAPK9 SHC1 RPS6KA5 TAC1 BDNF MAP2K3 GRB2 RAC1 GAB1 SOS1 MAPKAPK3 CDC42 MAPK1 SLC18A2

Set: DRD2 Expression Targets
